TG(14:0/18:4(6Z,9Z,12Z,15Z)/16:1(9Z))
Homo sapiens, Harmonizome dataset HMDB Metabolites of Enzymes

Link: http://www.hmdb.ca/metabolites/HMDB42789
Set type: metabolite
Association: protein-metabolite associations by manual literature curation
Measurement: association by literature curation

Genes (34):
- PNLIPRP1 (pancreatic lipase related protein 1)
- APOB (apolipoprotein B)
- PNPLA3 (patatin like domain 3, 1-acylglycerol-3-phosphate O-acyltransferase)
- P4HB (prolyl 4-hydroxylase subunit beta)
- APOE (apolipoprotein E)
- CD36 (CD36 molecule (CD36 blood group))
- APOC3 (apolipoprotein C3)
- APOA1 (apolipoprotein A1)
- LIPC (lipase C, hepatic type)
- MOGAT2 (monoacylglycerol O-acyltransferase 2)
- CETP (cholesteryl ester transfer protein)
- CPT1A (carnitine palmitoyltransferase 1A)
- PNLIP (pancreatic lipase)
- APOA5 (apolipoprotein A5)
- PNLIPRP2 (pancreatic lipase related protein 2 (gene/pseudogene))
- PNPLA4 (patatin like domain 4, phospholipase and triacylglycerol lipase)
- MTTP (microsomal triglyceride transfer protein)
- APOA4 (apolipoprotein A4)
- CPT2 (carnitine palmitoyltransferase 2)
- LPL (lipoprotein lipase)
- LIPE (lipase E, hormone sensitive type)
- CEL (carboxyl ester lipase)
- CES1 (carboxylesterase 1)
- DGAT1 (diacylglycerol O-acyltransferase 1)
- SLC27A1 (solute carrier family 27 member 1)
- CPT1B (carnitine palmitoyltransferase 1B)
- MGLL (monoglyceride lipase)
- DGAT2 (diacylglycerol O-acyltransferase 2)
- LIPA (lipase A, lysosomal acid type)
- LIPG (lipase G, endothelial type)
- PLB1 (phospholipase B1)
- MOGAT3 (monoacylglycerol O-acyltransferase 3)
- MOGAT1 (monoacylglycerol O-acyltransferase 1)
- LIPF (lipase F, gastric type)
